Organism: Homo sapiens
Source: DGIdb

Targets (4):
- INSR (insulin receptor): TTD
- SLC6A2 (solute carrier family 6 member 2): inhibitor; ChEMBL, TdgClinicalTrial
- SLC6A3 (solute carrier family 6 member 3): inhibitor; ChEMBL
- SLC6A4 (solute carrier family 6 member 4): inhibitor; ChEMBL, TdgClinicalTrial

Compound: TESOFENSINE
